Gene list: PMC10363146-41598 2023 38681 MOESM1 ESM.pdf-468-BATF BATF
Species: Homo sapiens
Database: Enrichr library Rummagene transcription factors
Study: PMC10363146
Set type: gene sets mined from supplementary tables of open-access papers
Resource: https://rummagene.com/

Genes (27):
- BTBD19 (BTB domain containing 19)
- CACUL1 (CDK2 associated cullin domain 1)
- CARMIL2 (capping protein regulator and myosin 1 linker 2)
- CCN1 (cellular communication network factor 1)
- CHSY3 (chondroitin sulfate synthase 3)
- COL4A2 (collagen type IV alpha 2 chain)
- CXCL5 (C-X-C motif chemokine ligand 5)
- CXCL6 (C-X-C motif chemokine ligand 6)
- DNAJA1 (DnaJ heat shock protein family (Hsp40) member A1)
- FNDC3A (fibronectin type III domain containing 3A)
- HK3 (hexokinase 3)
- INMT (indolethylamine N-methyltransferase)
- ITGAM (integrin subunit alpha M)
- KCMF1 (potassium channel modulatory factor 1)
- LPGAT1 (lysophosphatidylglycerol acyltransferase 1)
- NOP16 (NOP16 nucleolar protein)
- OGA (O-GlcNAcase)
- PALM2AKAP2 (PALM2 and AKAP2 fusion)
- RAB31 (RAB31, member RAS oncogene family)
- RPS6KL1 (ribosomal protein S6 kinase like 1)
- SH3TC1 (SH3 domain and tetratricopeptide repeats 1)
- SLC18A2 (solute carrier family 18 member A2)
- SPRY2 (sprouty RTK signaling antagonist 2)
- TMEM121B (transmembrane protein 121B)
- TRIM39 (tripartite motif containing 39)
- UNC5CL (unc-5 family C-terminal like)
- WFDC2 (WAP four-disulfide core domain 2)
